Organism: Mus musculus
Source: Mouse Genome Informatics, Mammalian Phenotype annotations of single-gene genotypes

Genes whose perturbation gives this phenotype (1):
- Erap1 (endoplasmic reticulum aminopeptidase 1): Erap1<tm1Luc>/Erap1<tm1Luc> PMID:16505142

Phenotype: increased level of surface class I molecules
greater than normal expression of major histocompatibility complex class I molecules at the cell surface
Identifier: MP:0001840
Parent terms: is a abnormal level of surface class I molecules
